apoptotic mitochondrial changes
Xenopus laevis, Gene Ontology annotations

The morphological and physiological alterations undergone by mitochondria during apoptosis.

Identifier: GO:0008637
Parent terms: is a mitochondrion organization; part of apoptotic process
Child terms with annotated genes: release of cytochrome c from mitochondria (2); mitochondrial fragmentation involved in apoptotic process (1)
Aspect: biological process
Evidence codes: IEA electronic annotation

Genes annotated directly (1):
- bid.S (BH3 interacting domain death agonist S homeolog): acts upstream of or within, IEA

Further genes annotated to more specific terms (3):
atg3.S, bax.L, bax.S
